positive regulation of glycogen catabolic process
Sus scrofa, Gene Ontology annotations

Any process that activates or increases the frequency, rate or extent of the chemical reactions and pathways resulting in the breakdown of glycogen.

Identifier: GO:0045819
Synonyms: positive regulation of glycogen breakdown; positive regulation of glycogen catabolism; positive regulation of glycogen degradation; positive regulation of glycogenolysis; up regulation of glycogen catabolic process; up-regulation of glycogen catabolic process
Parent terms: is a regulation of glycogen catabolic process; is a positive regulation of catabolic process; is a positive regulation of glycogen metabolic process
Regulates: positively regulates glycogen catabolic process
Aspect: biological process
Evidence codes: IEA electronic annotation

Genes annotated directly (1):
- PHKA1 (phosphorylase kinase regulatory subunit alpha 1): involved in, IEA
